Nucleoredoxin family (NXN)
Homo sapiens, HGNC gene groups

Identifier: HGNC group 1466

Members (3):
- NXNL1 (nucleoredoxin like 1)
- NXNL2 (nucleoredoxin like 2)
- NXN (nucleoredoxin)
